microRNA set: neurotransmitter receptor activity
Species: Homo sapiens
Database: miEAA, miRPathDB GO Molecular function mature

microRNAs (1):
hsa-miR-424-3p
